glial cell-derived neurotrophic factor receptor signaling pathway (GO:0035860)
Homo sapiens, miEAA, GO Annotations indirect mature

microRNAs (53):
- hsa-miR-1225-3p
- hsa-miR-1233-3p
- hsa-miR-124-3p
- hsa-miR-1253
- hsa-miR-128-3p
- hsa-miR-1286
- hsa-miR-129-5p
- hsa-miR-140-3p
- hsa-miR-15a-5p
- hsa-miR-185-5p
- hsa-miR-192-5p
- hsa-miR-193b-3p
- hsa-miR-195-5p
- hsa-miR-215-5p
- hsa-miR-216a-3p
- hsa-miR-218-5p
- hsa-miR-27b-3p
- hsa-miR-29a-3p
- hsa-miR-31-5p
- hsa-miR-3136-5p
- hsa-miR-3147
- hsa-miR-3150b-3p
- hsa-miR-335-5p
- hsa-miR-339-5p
- hsa-miR-3665
- hsa-miR-3681-3p
- hsa-miR-3692-3p
- hsa-miR-3914
- hsa-miR-4306
- hsa-miR-4425
- hsa-miR-4436a
- hsa-miR-4436b-3p
- hsa-miR-4439
- hsa-miR-4632-5p
- hsa-miR-4635
- hsa-miR-4644
- hsa-miR-4784
- hsa-miR-5000-3p
- hsa-miR-516a-3p
- hsa-miR-5197-3p
- hsa-miR-549a-3p
- hsa-miR-5585-3p
- hsa-miR-605-5p
- hsa-miR-6721-5p
- hsa-miR-6735-5p
- hsa-miR-6758-5p
- hsa-miR-6807-5p
- hsa-miR-6856-5p
- hsa-miR-6879-5p
- hsa-miR-764
- hsa-miR-7843-5p
- hsa-miR-937-3p
- hsa-miR-943
